dendritic spine head (GO:0044327)
Rattus norvegicus, miEAA, GO Annotations indirect mature

microRNAs (2):
rno-miR-181a-5p, rno-miR-290
